# RAB20

Organism: Homo sapiens
Source: Harmonizome dataset Pathway Commons Protein-Protein Interactions
Set type: interacting protein
Association: protein-protein associations from low-throughput or high-throughput protein-protein interaction data
Measurement: association by data aggregation

RAB20, member RAS oncogene family.  (NCBI Entrez Gene Database, 55647)

Genes (466):
OSBPL3, SKP1, HTT, PACSIN2, EXOC8, RHOT1, VPS29, CISD2, EXOC3, CDK5, KNTC1, RBX1, PITPNA, LANCL1, MOSPD2, RPS6KA3, MAP2K2, WASHC4, SNX13, TAP1, EXPH5, RAP1GDS1, AP2M1, GOLIM4, IST1,
COPE, SNX27, TTC19, NEU1, PHLDA2, MAPK8, TBC1D17, MON2, HOOK1, ARCN1, SIGMAR1, ERLIN2, PPM1B, HIP1R, EXOC7, CPLX1, SEC61A1, MOB1B, VPS16, RABL2A, ARHGEF10L, RAB2A, SH3GL2, SEPTIN7, DOCK5,
SNX17, RANBP1, PLA2G4A, GM2A, SNX8, GDI2, BAIAP2, RALB, GOLGA7, ABR, PMF1, RAB1B, VPS45, SCAMP3, SCYL1, ARAP3, YKT6, GBF1, CKAP5, ARL2, PLIN3, RRAS2, XPOT, TRAPPC4, PICK1,
ARL15, RSU1, COG5, PTK2, ARFGEF1, EXOC6, STAT5A, SYK, VPS36, JAK1, TAGLN2, COG3, PTP4A1, STEAP3, SNX3, DOCK1, CDC42BPB, USO1, CHP1, FNBP1L, SACM1L, LAMTOR3, STX12, PDS5B, RAP2B,
EPHB2, ARFGEF2, CASK, DUSP3, CIB1, CDC42SE2, DYNLRB1, KIF5B, PRKDC, CTSA, WDFY1, NIBAN2, ATP6V1C2, TAOK3, SNX5, ATP6V0C, ZW10, RHOG, PLEKHA1, STARD7, CALM1, HOOK2, CDIPT, HAUS1, SEPTIN9,
FERMT1, NF1, VPS26A, TAP2, SMC4, SYNJ2BP, STAT3, RANGAP1, SH3GLB2, PIK3R4, COG4, CAB39, RAC1, RMND1, FLII, PRKAR2A, MAP2K4, ANKFY1, RPS6KA4, STX18, GTPBP1, BCAP31, RAB35, BLOC1S2, HAX1,
RAB3GAP2, RHEB, ZWILCH, SEPTIN10, TGFBRAP1, CDC23, PPP2R1B, VPS18, DYNLL1, MAPKAPK2, XPO7, TRIM28, ARHGEF2, GSK3B, SDF4, RHOF, ROCK1, LRBA, GNA11, RAB7A, RPS6KA5, ECSIT, RPS6KA1, OXSR1, TLN1,
UBC, VPS33B, SNAP29, RAB25, PPP2R2A, TNFAIP8, EXOC1, STAT5B, RAB18, SGK3, ELMO3, ERBIN, SNAP23, DYNC1LI2, SEPTIN8, ARFRP1, SEC61B, COPZ1, RAB8A, USE1, USP9X, AP2A2, GOLT1B, ARL5A, VAPA,
CHMP6, ARHGAP1, RUFY1, MAD2L1, OSBPL8, LSG1, PTPN6, MAPK1, SHD, SEPTIN11, PTPN1, CHEK1, TSC1, VASP, LYN, REPS1, NCAPG, SH2D3A, DYNC1LI1, ERGIC2, SEPTIN2, VPS33A, PSEN1, PLEKHF2, ZFPL1,
DYNC1I2, PDS5A, SNX9, ABI1, STX3, VPS25, AP3B1, MAP2K3, ATR, GAPVD1, DIAPH1, RAB1A, VAC14, EGFR, HLA-B, TXLNA, NAGLU, GOLPH3, BNIP1, GPRC5A, AP2B1, PDCD4, SCAMP2, TBC1D4, SFT2D2,
MVB12A, AGK, GOPC, SCARB2, SCFD2, ANXA9, TBC1D9B, CLTA, VRK1, NSF, AP3S1, SNX2, RAB9A, LAMP1, ANXA6, TUBGCP2, WLS, SNF8, KLC2, SCAMP4, SMC1A, TSG101, HGS, VTA1, WASH2P,
NEK9, ARHGAP18, STX4, PCYOX1, AP1S1, AP3D1, RAP1A, EXOC4, TAOK1, ARHGAP17, SCAMP1, KIF11, PRKAA1, KLC4, CSNK1D, NRAS, RAB21, SEC22B, SNX12, PSAP, NAPG, RIN1, TJP2, NUDC, EHD4,
SNX4, SELENBP1, ITPK1, APPL2, GALC, MAPK13, ANAPC7, RAB5A, YIF1A, MTOR, RAB5B, ARHGEF26, CUX1, STK39, ATG3, COPB2, GNAQ, GRTP1, TTI1, PCTP, STX5, BLOC1S1, AP3M1, SMC3, SNAPIN,
WDFY3, GOSR1, EHD1, NEDD1, RALA, ARF6, RHOT2, GBA1, ATP6V1E1, LEMD3, MAPK3, SMAD2, VAPB, RINT1, VPS11, VPS52, NKIRAS2, UNC93B1, VPS39, STOML2, URGCP, LIN7C, PHLDA3, STX17, SNTB2,
MAP1S, VAMP3, CDC42, RAB43, EXOC5, MYOF, CLASP2, DTNBP1, SNX14, CDK11A, EXOC2, ATP6V1A, SNX7, TBC1D1, PGAM5, ILK, ATP6V1H, CLN5, ATP6V1D, ARL6IP1, GOLPH3L, SEC61G, VPS35, DOP1B, PTK2B,
PLEK2, PPP1CA, MVP, FIG4, TMED1, ARHGEF1, MYO6, TM9SF1, VPS28, SNX15, SEL1L, SH3GLB1, STK38, EPB41L5, ERGIC1, KHDRBS1, TBC1D10B, LAMP2, CDC42BPG, RB1, ACSF2, CLPB, RRAS, GADD45GIP1, PITPNM1,
ARAF, NAPA, STAT1, OSBP, VPS37B, SNX6, SEC31A, HIP1, HAUS3, TRAPPC3, PDZD8, COPB1, STXBP2, CALR, PRKAG1, FGD3, SH3BP1, MAPK14, EPB41L2, XPO4, NF2, ARHGAP8, TNK1, ACAP2, CLCN7,
TELO2, DNM1L, RAB13, TRAPPC5, CSNK2A2, SMAD4, TBC1D15, PTPN9, BLOC1S4, ATP6V1B2, IRF9, RHOA, KLC1, NAAA, VPS51, STX7, FGD4, PRKAB1, MCM2, WASHC5, SNX1, BIN1, SPC25, ADRM1, PPT1,
STXBP3, RIC8A, ERBB3, OSBPL11, DCTN2, NEK6, ARL8B, STAT6, AP2A1, SLC30A9, STAM, CDK1, GOSR2, DGKQ, NCSTN, PIK3R1

Link: http://www.ncbi.nlm.nih.gov/gene/55647
